Organism: Homo sapiens
Source: Harmonizome dataset PFOCR Pathway Figure Associations 2024
Set type: pathway
Association: protein-pathway associations extracted from figures in published literature
Measurement: association by literature curation

Genes (7):
CDC42, PDK1, GSK3B, MTOR, RHO, PTEN, CCND3

Set: PMC11274491__F7
Proposed scheme for the anti-angiogenic activities of PZ-DHA (Pathway Figure Optical Character Recognition, )
Study: PMC11274491
Link: https://pfocr.wikipathways.org/figures/PMC11274491__F7.html
